neurexin family protein binding
Sus scrofa, Gene Ontology annotations

Binding to a neurexin, a synaptic cell surface protein related to latrotoxin receptor, laminin and agrin. Neurexins act as cell recognition molecules at nerve terminals.

Identifier: GO:0042043
Parent terms: is a signaling receptor binding
Aspect: molecular function
Evidence codes: IBA biological aspect of ancestor; IEA electronic annotation

Genes annotated directly (6):
- SYTL4 (synaptotagmin like 4): enables, IBA; IEA
- NLGN3 (neuroligin 3): enables, IEA; IBA
- SYTL1 (synaptotagmin like 1): enables, IBA
- SYTL3 (synaptotagmin like 3): enables, IBA; IEA
- SYTL2 (synaptotagmin like 2): enables, IBA
- SYTL5 (synaptotagmin like 5): enables, IBA

Genes annotated directly: enables, IEA (6):
- NLGN1 (neuroligin 1)
- CA10 (carbonic anhydrase 10)
- A0A287BC42
- CLSTN3 (calsyntenin 3)
- CA11 (carbonic anhydrase 11)
- A0A286ZPC5
